Disease: retinitis pigmentosa 10
Species: Drosophila melanogaster
Database: Alliance of Genome Resources disease annotations
Description: A retinitis pigmentosa that has material basis in mutation in the IMPDH1 gene on chromosome 7q32.
Identifier: DOID:0110388
Synonyms: RP10
Parent terms: is a autosomal dominant disease; is a retinitis pigmentosa
Evidence codes: IEA electronic annotation

Associated genes (1):
- ras (raspberry): implicated via orthology, IEA based on IMPDH1 (Hsa)
